GO term: positive regulation of anaphase-promoting complex-dependent catabolic process
Species: Gallus gallus
Database: Gene Ontology annotations
Description: Any process that activates or increases the frequency, rate or extent of anaphase-promoting complex-dependent catabolic process.
Identifier: GO:1905786
Parent terms: is a positive regulation of proteasomal ubiquitin-dependent protein catabolic process; is a regulation of anaphase-promoting complex-dependent catabolic process
Regulates: positively regulates anaphase-promoting complex-dependent catabolic process
Aspect: biological process
Evidence codes: IBA biological aspect of ancestor

Genes annotated directly (2):
- CDC20B (cell division cycle 20B): involved in, IBA
- FZR1 (fizzy/cell division cycle 20 related 1): involved in, IBA
